Transcription factor: ZNF597 (zinc finger protein 597)
Species: Homo sapiens
Database: ChEA3 tissue library, circulatory
Content: genes co-expressed with the factor in samples of this tissue

Co-expressed genes (300):
SPTY2D1 CDKN2B TSPAN2 ZNF501 ZNF281 EAF1 CHST6 RNF111 UFM1 MYNN VTI1A LRTM3 LEMD3 PEX13 ZNF614 ACBD3 UBL3 OR52K3P AC016549.1 SLC25A32 GOPC KLRA1P GORAB SLAIN2 ZNF841
ZNF790 CSNK1G3 ARFGAP3 RASL11B SHOC2 SIM2 NSUN3 TMEM260 CLINT1 RBM7 CILP WDR20 PIWIL4 STAM2 AKAP10 MEOX1 ADAM12 ZNF570 IL11 ZC3H12C MOSMO GXYLT2 TMEM87B IFRD1 RAB6A
UFL1 DNAJC3 RAB5A MMP16 ZNF12 SLC33A1 TASOR2 ABRAXAS2 MAPK6 GOLIM4 RYBP SEC24A TENT4B LIG4 LRP12 KCNIP4 THAP10 CDK14 YOD1 PRKAB2 SRFBP1 MYLK4 RAB23 LEKR1 RUNX2
HSPA13 PI16 RAB6D ZNF432 SGK1 FERP1 DORIP1 PP2D1 DACT3 UTP14C ZFP2 SLC10A1 CLEC4C CDC42EP3 PGM3 CSGALNACT2 TMED2 TBPL1 NKPD1 DRC9 ETV3 FYRD1 CHIC2 CEP120 TET3
NXPE2 KNG1 KIF27 USP12PX PDGFC RP11-872D17.8 GLRA1 CDC42P4 CPHL1P AC138517.6 DLC1 KHDRBS2 CSDC2 FILIP1L LAMTOR3 INHBA RBMY2FP OSTCP1 RPL7P20 ZBTB43 AC069542.1 CLEC18B CEBPG FUT4 RIT1
NPM1P11 RP11-290L1.4 SYTL5 TM4SF20 RPL21P121 BHLHE41 GCNT7 HNRNPA1P40 CDC73 DNAJB9 B3GNT2 C8orf44 RAB39A SMC5 TOPORS CRB2 CTD-2325K12.1 NBEAP1 CTD-2515H24.1 PABIR1 ERICH3 BOLA2P2 SLC25A51P3 TVP23B SETP16
SCGB2A2 AC016582.2 ARL6IP1P1 PAK5 RP11-428P16.3 BUB1B-PAK6 ZIK1 RAB18 SUMO1P2 RP11-40G16.1 FKBP14 TUNAR SETP9 FSCN1P1 CYP4F62P CTD-2060C23.1 RP11-613F7.1 FBXL22 ZNF134 AL590762.6 AL356289.1 RNF6 ZNF726 MTND6P3 TMEM263
RP11-255B23.1 AC018463.4 ETFRF1 GOLGA5 PAICSP1 CBX1P1 USP29 RP11-244N20.7 NUTF2P2 RP11-43P5.1 RP11-244J10.1 ZNF468 RGS16 AC136616.1 AC009065.1 CDC42P3 C21orf91 RP11-292B8.2 SETP4 TNFAIP8 AC069282.6 ATXN1 SLC31A2 VAX1 CEP164P1
BMS1P9 ZKSCAN2 BMS1P13 RPL31P58 RP11-8J23.1 SNX16 ZNF583 FOXI2 SEC14L3 ACTBP11 RBM27 GPR61 ADO CTC-512J14.7 GPX1P2 TAFA2 SDE2 THUMPD2 DCLK2 FERMT2 ZNF962P PYGO1 MTCO2P22 DCTN6 AP4E1
ITGA11 TMEM150B DNAH7 PDE8B ZBTB11 SH3PXD2A TNFAIP6 ALG2 ITGAV CDC27P1 WNT11 DPPA2 AGBL2 WDR5B AJAP1 ZNF654 WDR47 DUS4L DPY19L3 MORC3 COG3 PYHIN1 KIAA1586 HIVEP1 TIFA
YTHDF3 FBXO30 TERB2 CTD-3105H18.14 XIAP CYP8B1 CEP44 AC026348.1 TSC22D1 TMF1 DNAJC16 PPP1R27 BMS1P11 ADARB2 ESRRB ZMYM5 LRRIQ1 FAN1 TAPT1 PRSS8 CTB-134H23.3 RPSAP26 ZNF280C LRRD1 REST
FAM76B FAM9B USP32P3 HARBI1 MTFMT ASXL3 DDAH1 ZNF567 BPI GRIK2 AFTPH GRM1 AMMECR1L ANKRD42 GP2 MACO1 CH507-9B2.9 FAM110B CDK8 RP11-350G24.2 SNX30 RPL21P127 ZNF117 RP11-428G5.7 ANKRD13C
